# 2-(3-amino-3-carboxypropyl)histidine synthase complex

Organism: Rattus norvegicus
Source: Gene Ontology annotations
Aspect: cellular component
Evidence codes: IEA electronic annotation; ISO sequence orthology; ISS sequence or structural similarity

A protein complex capable of catalysing the transfer of the 3-amino-3-carboxypropyl group from S-adenosyl-L-methionine (SAM) to the histidine residue of translation elongation factor 2 (EF2), which is the first step in the biosynthesis of diphthamide. The complex is a Dph2 homodimer in archaea and a Dph1-Dph2 heterodimer in eukaryotes.

Genes annotated directly (2):
- Dph1 (diphthamide biosynthesis 1): part of, IEA; ISO
- Dph2 (diphthamide biosynthesis 2): part of, ISS; ISO

Identifier: GO:0120513
Synonyms: Dph1-Dph2 complex
Parent terms: is a transferase complex
